Organism: Homo sapiens
Source: Probes & Drugs

Targets (30):
- CAMK2G (calcium/calmodulin dependent protein kinase II gamma): biochemical pActivity 6.61
- GAK (cyclin G associated kinase): inhibitor; biochemical pActivity 6.87
- MARK3 (microtubule affinity regulating kinase 3): biochemical pActivity 6.98
- CSNK1G1 (casein kinase 1 gamma 1): biochemical pActivity 5.76
- TNK1 (tyrosine kinase non receptor 1): biochemical pActivity 6.21
- CIT (citron rho-interacting serine/threonine kinase): biochemical pActivity 5.36
- MARK2 (microtubule affinity regulating kinase 2): biochemical pActivity 6.9
- CLK1 (CDC like kinase 1): biochemical pActivity 6.11
- CAMK2D (calcium/calmodulin dependent protein kinase II delta): biochemical pActivity 6.51
- TYK2 (tyrosine kinase 2): inhibitor; biochemical pActivity 7.21
- JAK3 (Janus kinase 3): biochemical pActivity 7.17; cellular pActivity 7.28
- PRKCD (protein kinase C delta): biochemical pActivity 5.97
- ULK1 (unc-51 like autophagy activating kinase 1): biochemical pActivity 6.09
- EIF2AK1 (eukaryotic translation initiation factor 2 alpha kinase 1): biochemical pActivity 6.47
- PRKCA (protein kinase C alpha): biochemical pActivity 5.68
- RET (ret proto-oncogene): biochemical pActivity 6.01
- STAT3 (signal transducer and activator of transcription 3): cellular pActivity 7.53
- ROCK2 (Rho associated coiled-coil containing protein kinase 2): biochemical pActivity 6.12
- BMP2K (BMP2 inducible kinase): inhibitor; biochemical pActivity 7.4
- CSNK1G2 (casein kinase 1 gamma 2): biochemical pActivity 6.58
- PRKACA (protein kinase cAMP-activated catalytic subunit alpha): biochemical pActivity 5.44
- PKN1 (protein kinase N1): biochemical pActivity 6.98
- ROCK1 (Rho associated coiled-coil containing protein kinase 1): biochemical pActivity 6.32
- SEPTIN9 (septin 9): biochemical pActivity 7.08
- PRKCB (protein kinase C beta): biochemical pActivity 4.58
- JAK2 (Janus kinase 2): inhibitor; biochemical pActivity 8.2; cellular pActivity 7.06
- JAK1 (Janus kinase 1): inhibitor; biochemical pActivity 8.32; cellular pActivity 7.13; drug target
- PKN2 (protein kinase N2): biochemical pActivity 6.57
- MAP3K1 (mitogen-activated protein kinase kinase kinase 1): biochemical pActivity 5.72
- AAK1 (AP2 associated kinase 1): inhibitor; biochemical pActivity 7.77

Compound: BARICITINIB
